RFX1 (regulatory factor X1) (part 1 of 3)
Homo sapiens, TFLink, small- and large-scale evidence

Targets (7803):
CLCN3, CELF3, KHK, ZFYVE1, SNAPC5, KRABD5, GATAD2A, SUPT6H, RPL38, MYOF, CNIH4, ZFAND4, SNAPC4, MOCS3, TMEM250, PGBD4, MYOM3, STAG3, GTF3C5, EXOSC8, FRMD8, HADHB, CSAG1, AMPD2, TMEM258,
C19orf38, RBM3, PIGC, MLKL, BTBD1, ZNF512, HMGXB3, SFXN2, ZNF121, CYP51A1, HDHD2, UNC119B, ZNF746, MYC, C2orf80, R3HDM1, KCNH3, AGAP3, HAUS8, MORC3, SRPRB, IPO4, NEDD4L, ZNF92, PSTK,
AXDND1, FTH1, C9orf40, CENPS, ATG13, MRPS18B, TAF11, PRKAG1, CENPK, ABHD18, CLINT1, CKS1B, TOMM40, BORCS8, CHMP1B, TRMT6, SVIL, NDUFC2, IL10RA, PCTP, PLIN5, ADCY3, SFT2D1, PROCA1, IL17RA,
AP1G2, RPL28, GPR17, MZT2A, S100Z, GMPPB, HDAC4, ZNF837, TACO1, NELFB, KLHL26, TSFM, ISL1, NPHP4, ACTR1B, FAHD2A, TXLNA, SOCS5, NGRN, RABIF, ZBTB2, TINF2, DNAAF4, PCSK9, FADD,
CCDC124, GAD1, DDX1, LRRIQ3, MRPS22, RBAK, LDAH, WRAP53, BBS7, ALG10B, SPATA4, ABCD1, NANP, ARL4D, EXOC1, GSTA4, ANKRD54, HECTD3, GTF2E2, CDKN2C, CCDC24, PPP1R11, SYVN1, SLC7A8, CIMIP4,
DDIT3, IGSF23, CTNNBIP1, ALDH3A2, ATRN, RECQL, RPL12, CYRIB, ITSN2, FAM91A1, MRS2, SERBP1, ATP5F1A, MAST1, PLRG1, ERICH1, SLC38A9, AGAP1, RUVBL1, PPM1N, ANKEF1, APBA3, KMT5B, TRAPPC14, EYA3,
USP6NL, RCN2, MFSD6, FGFR1OP2, EP400, CFAP206, NT5C2, SYNJ2BP-COX16, ACTN3, CPLANE1, USP1, EFR3A, AFG3L2, BLTP2, MCOLN3, RAB3D, TMEM170A, SNX13, QTRT2, TSPAN19, RUNDC3A, C14orf119, EIF3H, RNF103, ATR,
UAP1, GRIPAP1, RACGAP1, CEP250, PAIP2, LMNTD2, MUC3A, COG7, ZNF449, PVR, PRH1, HPS6, BRF2, MEPCE, CALM3, CPNE2, SEMA4B, HYDIN, BTK, CKAP2L, PTDSS2, FKBP5, PIGQ, RABGEF1, C6orf89,
IQCB1, GLMP, CASP8, MORC2, VRK3, SLIRP-OT1, RAB21, C10orf143, ENO1, IER3, RPL39L, ATP6AP2, SLC2A4, MAD2L1BP, LAP3, CFAP57, GALNT9, HNRNPAB, ADARB1, MBD2, DUS2, BPNT1, EMP1, DRG2, TMEM8B,
PCCB, KHDC4, PDCL3, MYO6, CHRAC1, NCOA6, CHCHD3, BRF1, ZNF432, PPIA, CSDE1, NSMCE3, RBPJ, OIP5, ZMAT2, TSPYL4, IGSF9, GPR173, CDC25B, YTHDF3, ZNF827, GPSM2, FAM187A, TNFRSF10B, MICU1,
DNAAF2, TXNDC11, TMEM132A, ABLIM1, IMPDH2, TMEM205, HEATR1, CTXN2, PANK2, CEP41, ANKRD13A, HSCB, CDH3, DNAJC30, RARS2, RFT1, C22orf23, MINDY2, MAPKAPK5, RRAGD, EIF5B, PRMT2IP, RIPOR1, PGAP2, LBHD1,
COMMD6, CLPTM1L, CUL3, TRIM46, RGS12, NPFFR1, SLC6A6, ZNF638, POLDIP2, CALY, STYXL2, TOR3A, BCORL1, EXPH5, H2AC25, RPAP1, POLR1C, TMEM91, MVP, GPALPP1, CFL1, FLVCR2, HINT3, GRIK5, PSME2,
SPTSSB, PAIP1, ULK3, NOL4L, VCF2, PCED1B, VARS1, CUL4B, KIFC3, RFXANK, SIRT6, NUP160, IP6K1, ZNF487, KLHL11, IFI27L2, PER2, PDAP1, SLC2A2, ARAP1, SLC25A24, COL2A1, FAM81B, KCNG3, DCP1A,
ATP7B, CRAT, APPL1, APOBEC3D, CMTM3, MIIP, AMMECR1L, PHKB, KIAA1143, SERPINB5, ZC3H3, RBM8A, PFDN2, PDE4DIP, INKA2, SLC4A11, POLR2H, GNAS, ZNF627, GPX4, CDK4, CYSLTR2, EMC7, SRA1, BRCC3,
CTNNBL1, USP20, UTRN, RACK1, PRR14L, RASSF2, UPF3B, DAGLA, BRINP2, RNF31, POP4, MARCHF6, ABLIM2, KATNB1, TMEM248, FAF2, FOXQ1, MCCC2, SIRT7, EPB41L1, CYP39A1, TEKTL1, GORASP1, NXPE3, FXYD3,
ORAI3, RGS3, GMNN, COL1A2, LTBP4, LDLR, ZBTB48, TMED5, SCAMP4, GPN2, NCOA5, MINPP1, RHCE, AK2, ARID1B, SPMIP3, MTRFR, MTUS1, WEE2, TMEM222, ARHGEF3, NUAK2, SIAH1, DNAI4, RPIA,
CSNK1G1, IQUB, SWSAP1, ZNF608, SF3B4, EPHA4, SLA, OPRL1, CT45A10, ORC6, RPLP1, BRAF, SLC7A6OS, LRP2BP, ZNF511, RERE, MED21, ESS2, CEP192, TRAPPC2L, CFAP77, FGD6, CKS2, ADAMTS17, NEK10,
PPM1L, SEC22C, SELENOP, C2orf92, WDR25, TOMM40L, CELSR3, SKIC8, AGFG2, ZNF324, ZNF8, LINS1, SUB1, RSL24D1, LETM2, MMS22L, SNRPE, NUP155, CDKN2B, MASP1, KCTD1, ATP6AP1L, EVA1C, GARIN5A, C21orf58,
ELP1, NUP37, EFCAB5, SFTPD, CYSRT1, ENY2, PKN1, EPHB4, NUS1, TUBGCP6, APTX, ELP3, N4BP2, DELE1, DZANK1, ANKFN1, DNAJC27, ATP8B1, IPO11, ERAL1, DEDD, FMN1, USP11, AHCYL1, ASCC1,
TUBA1A, CACNB1, DCP2, APPL2, MDM4, RCAN3, CTNNA2, HSPH1, SIPA1L1, SLC5A6, DBF4B, JPT2, IFIT1, SPESP1, NEDD9, CCDC25, LRRC41, NKAIN4, CASP9, CIAO2A, ANAPC16, FBF1, KCTD2, C11orf16, CCNJ,
STK33, ETV5, ENSA, CCND3, WDR70, RGPD8, RMDN1, PCF11, SLC71A2, EFHD2, TENT2, DNAH12, ACAD10, PRKN, FOS, ZC3H13, ECT2, TMEM144, KDM4B, PDZD7, SPATA17, PLXNB2, RPF2, CFAP97, RPH3AL,
P4HA1, ZNF540, PPIL3, ZNF484, STIP1, LRRC10B, NCEH1, TUT1, SYT6, TRMT2A, SRGAP1, AHSA1, GOLGA6L9, ZNF563, MAPRE3, PRKRIP1, MAOA, ENPP2, RSBN1L, RPL30, DNAAF10, TNFRSF21, GCFC2, SLC26A2, SPTLC1,
TMEM230, PTBP1, TMEM232, DCTN1, EPS15, SESN2, PES1, ATG4A, HSD11B1L, TBC1D25, COL6A2, NSUN7, C8orf34, ZNF772, RRBP1, KBTBD3, CPAP, ZNF354B, CATSPERG, P2RX7, ZNF281, SPRY4, DRC9, PRKACA, AGPAT4,
SCUBE2, EFHC2, ARB2A, INTS14, LIN9, PTPN4, LYPLA2, OSTC, GVQW3, CEP295NL, STK11IP, ATG5, MTFR2, PRPF40A, NR2F2, CDC6, SLC39A8, ATP6V0A1, KLC1, USP8, SLC2A1, SPRED1, MAP7, UBE2D2, NLRP2,
TBCK, RHBDF1, VEGFA, AAMP, LIMS2, GABPB1, SNX8, SLK, UCHL5, RORC, TP53INP1, AURKA, IFNAR1, GLS2, PEX6, BRCA1, NDUFB11, TBL3, SMCHD1, CRISP1, DUSP21, MRPS28, CYC1, SLC66A3, TENT5D,
MAP1LC3B, SHCBP1, RNASEH1, DNAJC25, ODF2, PNMA5, SRRM1, EIF1B, CDHR1, VCP, ARFIP1, PWP1, FAM53B, NEBL, CIC, CDADC1, DNAJC14, KCNIP4, STAU2, COA8, SPINT2, CNGB1, ATP2C1, ACTN1, NEURL4,
RBM14, GARNL3, PSRC1, MYO9A, ITGAL, PREP, IDH3B, ARHGAP32, EIF3L, ATP5PO, POLM, UBP1, BBLN, CRKL, HERPUD1, MUS81, KCTD11, HRK, GAPDH, JUN, FAM229B, RPS10-NUDT3, ERP29, PSAP, ELP4,
ERGIC1, AGFG1, UBE2L5, LIMD1, VPS52, COMMD4, RAG2, MAT2B, NUP54, LUZP1, B3GNT3, DLGAP4, ARHGDIG, CENPN, ABI1, KMT5C, CEP43, ABCF2, ALG1, TXNL4B, CABLES1, ACVRL1, MPI, STYX, HERC4,
DYNLRB2, MRPL55, UMPS, DCAF6, LNPK, GNS, PIK3R4, DENND2B, IFT88, SART1, IFNGR1, CXADR, SCRN1, CD109, DHX30, PUS3, ANK3, CKLF, PPIB, SELENOI, COQ9, TBCEL, GCNT3, CLNS1A, FDXR,
FGF14, GNPDA2, REEP3, H2BC5, KIAA0825, ARNT, MRPS7, CCNT1, NR1H2, DPH3, RPS6KA4, SP140L, PYURF, CAPSL, SLC1A3, CDC14A, GOLGA4, ZHX2, ORC3, ZDHHC24, ZNF597, ZNF304, TMEM138, RAD9A, CREG1,
C12orf57, EML2, SP110, LRTOMT, POMP, MISFA, LIN7C, EEIG1, THTPA, PRMT1, BRSK1, NRBP1, CHCHD6, ATP8A1, SPRTN, NF2, PSMC3, PYROXD2, VGLL4, ME2, EIPR1, PTPRE, TEX14, CCDC60, TSGA10IP,
TEAD2, ACCS, ATP11B, GTPBP10, C16orf86, SH3GL3, USP16, GRHL1, GLCCI1, NEK2, TMEM68, FEN1, LRRC61, DENND2A, CRYBG3, FAABTP, INPP5D, GMPR2, CBX8, UQCC1, TRIM33, TTBK2, HINT1, IGF2R, TSR1,
GPATCH4, RSPRY1, IQCF3, ZNF607, GALNT7, IBTK, KIFBP, ABCB6, HIPK3, NOVA1, ABHD11, B4GALNT3, BAG6, EP400P1, CCNL2, SLC16A1, PRRG2, TUT7, MASTL, CNPY4, DICER1, RTN4, LRRC49, LYST, SCFD2,
MAP2K4, AZIN1, NUDT8, BLOC1S6, HSPA12A, HMOX2, SLC25A28, IGSF11, RAD50, RASAL1, CRIP2, SERPINE1, GCA, EFHB, HLCS, GFER, CCDC32, ZBTB4, PGS1, ARID3B, ZNF672, PEX3, NPL, VPS28, DCAF8,
POLR3C, AK1, CPA5, ACOT12, APH1A, DYNLT2B, DVL3, MRPL20, PSMB7, CDNF, EXT1, CCNDBP1, RAPGEF4, XPR1, TBC1D4, WWOX, ALG8, MICOS13, JAM2, PJVK, UGDH, SMIM7, KIF2A, POLR2I, MRLN,
ILF2, KCTD7, MACIR, ENAH, GLB1, PSG6, TOR2A, TP53BP1, SAMD12, TSPAN15, MRPL33, RO60, PPP1R42, LCORL, ID3, SLC16A13, IFT81, PPP1R15A, PYCR2, DNAJC7, MRPS25, ZNHIT6, PAAF1, GGH, SACM1L,
RIPK1, GULP1, GSK3A, CDK5RAP3, HEATR3, N4BP2L2, MATCAP1, SKAP1, ATF6B, RBBP9, DNAJC13, DDX39A, RASIP1, MNMIP1, SASH1, PFKM, CPEB2, CYSTM1, RING1, ZFP90, RPS6KA1, RCHY1, INPP4B, TSPYL1, WDR38,
IWS1, GTF3C3, DLST, NKAIN1, EEF1A1, PHF1, VPS33A, TNXB, PHLPP1, AIMP2, DHX38, MYO9B, GNPTAB, PTK2, TTLL11, PFDN1, SLC6A16, SFR1, RAP2A, ATP5MF-PTCD1, MTPN, HSPBAP1, USP5, SON, OCIAD2,
FAM182B, IL33, SNAP23, POLG, LAMP2, NOS3, PPCDC, SATB1, GLB1L, TIGD2, OSBPL11, CAPN10, EFL1, TRMO, APOOL, MRPL52, TFCP2, MTHFD2, TYMS, CEP57, LSR, GCLM, GTF2H3, BCL11A, UBE2T,
INTS12, PPIL4, CUTA, AP1G1, PAM16, TXN, FCN2, ASTN2, FDFT1, PRR13, EHD4, MORN1, ITGA1, TRIT1, GOLPH3L, ATXN2, GPRASP3, ORAI2, FANCD2OS, PNPLA4, CSNK1G3, PPP1R2C, APIP, SEC13, VCPKMT,
FAM53C, TATDN1, ITFG2, USP45, CMTR2, GPRC5A, TENM4, CACNB3, RNF141, SPIDR, ERBB4, PPP2R1A, MTOR, SLC1A1, CCDC57, C4orf51, URM1, SLC25A5, COG2, TOP6BL, KIF22, XPOT, POGK, ARID4B, SHC4,
VTA1, NPHP3, USP47, TUBGCP3, USP21, HCCS, NFIB, ZNF500, PTPN21, CFAP52, FARP2, SYNGAP1, FGF13, MKRN2, RGS5, TRPM4, B9D1, NAA16, PRMT6, DPM1, ZNF594, ERH, PPP2R3C, MAPRE2, HLA-A,
TFIP11, MYO1E, MCRIP2, MECR, ZFPL1, FAM86B1, PPP1R17, UTP25, TRIP12, CBLB, STAT3, RABEP2, KIF17, EXOC8, B4GALT1, EIF2B1, AK8, DYRK3, ZC3H14, CORO7, ODC1, RMC1, SDHC, ACTR10, ZNF428,
RALY, POLQ, CHLSN, ARHGAP25, SNRPC, PDCD6IP, CLTC, STN1, MACO1, UQCR10, KGD4, ELAC1, VPS25, IKZF5, RASA4, LSM5, ALKBH7, DDX17, ODF2L, UBXN8, PSMA6, CBX3, PTGR2, USP30, CASC3,
SOX7, ARPP19, SCRN2, TCAIM, ANKRD53, CDK20, VPS18, TBC1D15, MAML3, DTD2, MRPL36, TUSC2, ZNF589, MAP2K2, ZNF592, MRI1, DHX29, PSMB9, NHP2, PPP1R21, CBX1, MLH3, RNF6, SLC33A1, STK10,
ZNF670-ZNF695, KTI12, TOPORS, UROS, RAB4B, JADE2, CATIP, PTGES3L, SNED1, EEF1AKMT2, FOXRED2, LCA5L, MYCBP, MRPL40, PCSK4, SFXN5, MAK16, METTL6, MARCHF2, UBFD1, ASXL1, PDE7A, TOMM70, RPL21, SLC17A7,
HABP2, NUFIP1, SLC25A27, IRF7, CEP68, TTC12, CCDC88B, ZNF791, AKAP11, RTL6, VANGL1, SLC30A6, TNFAIP3, ADPRM, YEATS4, ADA2, PHC3, TBKBP1, CLIP4, MMS19, RND2, VAPA, TSNAX, MOSPD2, SLU7,
MDH2, DCLRE1B, BTN3A2, POMT1, FXR1, STX8, CHN1, CENPH, RANBP6, BMS1, COXFA4L2, CDKL5, CKLF-CMTM1, TEX46, TBC1D5, PDCD6, DDX5, CDIPT, RPN1, QTGAL, CNTLN, CDK1, CPSF2, PLBD1, NFYC,
ADAM22, PPARD, CLDN2, SYCE3, MAPK1IP1L, ITSN1, OVCA2, PEAK1, CDCA7L, HMCES, GLO1, SF1, RASGRP2, PHF20, TICAM2, CERT1, PTPRQ, POM121C, ZMYND10, NR3C2, CIBAR2, ARHGEF2, ZNF652, NUDT16L1, GPBP1L1,
RPS6KB1, TMEM238, C17orf100, PER1, HAUS6, ZNF785, MON1B, C1orf87, TRABD2A, TEX51, ANK2, SLF2, HMGCR, RAD17, MED7, AANAT, UTP3, TBX3, AMHR2, EPM2A, EOLA2, ADGRG6, RHOBTB3, GOLGA2, CFAP92,
MRPS10, HERC1, KAT14, UQCRFS1, ANO3, EARS2, HARBI1, PTCH1, ZNF610, CA11, LMBRD1, ENTPD8, PDSS1, HSPA9, PARL, GATA1, GSDMC, FZD1, DVL2, CRYBA2, ADAT3, CIRBP, PCNT, MCFD2, LRRC23,
CACNB2, USP54, TRIM47, ZDHHC16, MIS18BP1, SKP2, TOP3A, TBC1D32, TSEN2, MTF1, ACBD7, C11orf71, PAIP2B, MITF, SLC39A1, GGCT, ZSCAN32, ZNF148, FLACC1, WHR1, TM2D2, DALRD3, RTN4RL1, IER5, KEAP1,
TCTN3, RPL41, SSH3, ARHGAP33, UBA52, HLA-DPB1, KRTAP24-1, MRPS16, PGP, CDC50B, NXPH4, SNX3, RNF123, TBCC, CCDC192, PDE4A, SMKR1, DAB2IP, TXNRD2, RRP12, C20orf96, APOL6, CDX2, CXCL3, PRR3,
GTF2F1, YIPF5, AIG1, WDR26, VPS4B, RBFA, PLIN3, KLHL13, LRRC71, SEC31A, LRRFIP2, KCNK12, DLL1, ATP8B2, MIGA1, NOSIP, RNF25, DRC3, ACOT7, PIBF1, CS, LRRC47, JAM3, GALNT3, CAD,
RPL10, EFCAB12, SPMIP7, RIPK2, RNF149, MTHFS, ARL5B, RPL26, DNMT3B, CCDC59, GLUL, CFAP46, TMEM41A, ZNF14, CFAP54, FBXO15, INSIG1, WDR77, SELENOF, TRERF1, ZNF446, ACKR2, SDC2, GPX1, BRMS1,
KDM4A, DDX19A, C4orf33, CACTIN, GTF3C4, CFAP65, WIPF2, MICB, LRRC58, M6PR, GART, TFRC, KIF6, PIERCE2, TXNDC12, TTLL9, BRI3, PNMA8B, KCNN3, GOLGA6L2, ZBTB14, MGAT4A, WDR17, BLCAP, KANK3,
CALML4, RASSF4, ZNF770, CIMIP6, KLHDC8B, RPL36AL, RPL34, IFT57, BCL10, MSH2, RAF1, SLC35B3, SLC35A4, RASSF10, ATAD2, ZNF365, GADD45B, GPHRA, PGRMC2, PRMT5, CFAP90, ELF3, RGL2, SLF1, LIAT1,
PGBD2, CYB561D2, TSG101, FAM216A, TADA2B, EIF3E, DRC5, CFAP20, PSMB4, USP22, WASF3, SNX12, HNRNPUL1, KCNQ2, FKBP7, SYT12, EEF1AKMT1, VKORC1, EIF2B2, NDUFC1, GAS2, WDR33, KLHL28, ACTR3B, KCNMA1,
TMEM64, EML3, WDR44, CENPT, RTN4IP1, BBIP1, CARS2, PSME3, KMT2E, ALDH1A2, MMP25, ESR2, YIPF3, KBTBD7, SLC38A2, SPRING, SLC12A2, CYB5D1, MRPL44, KANSL1L, ITGB8, SEMA4D, EPS8L3, LY6G5C, ACIN1,
C1orf50, CD55, RYK, NAXD, TCF7L2, UBAP2, PSMC2, MINDY3, CYP4B1, CRB3, ANKMY1, VAMP8, IGHMBP2, SARS2, TTC7A, ATAD2B, NUCKS1, TMEM184C, XRN2, COPZ1, DEPDC7, IK, ITPRIP, MEF2C, CCP110,
DDX21, NBAS, PGA3, TRIP11, PLA2G12A, ASPDH, AASDH, ZNF706, CEP170, HEATR5B, RPS9, HID1, TMEM11, MALSU1, HSD17B6, COX7C, MSL2, NME5, LLPH, DNAJC25-GNG10, FANCM, STRAP, BLZF1, LCP1, HNRNPF,
VPS13A, FBXO31, MAN2C1, TTC19, ARL15, CNNM4, ZCCHC17, TMEM187, ITCH, METTL22, TTC5, NUB1, BTG1, ASNS, MKS1, SOCS4, MAPK15, TAPT1, ZNFX1, HNRNPLL, DNAJC1, THYN1, ZC3H10, GSDMD, DNAJC10,
ZNF789, CCNK, NMNAT3, ZNF511-PRAP1, RBBP6, ISOC1, ZNF623, LOC100505841, CHD5, CHPF2, COMMD8, NPC1L1, TMED3, RNF220, ANKRA2, CDK11B, DERL1, CYB5R4, HBS1L, DEUP1, AJUBA, FLAD1, NLRP6, WASF2, YIPF2,
ARL14EP, COPS7A, GPR155, EHMT1, GNL3L, KLF7, HAUS2, SPINK5, NKIRAS1, LRRC74B, MESD, RNF40, SANBR, TMEM131, CDK5RAP1, PPP1CC, SENP6, SAR1A, EMC10, AP4B1, MMP16, LRRC56, DNAJA2, YLPM1, FAAP20,
TUBGCP4, PAX9, RBM25, GHRL, ARHGEF4, TTC17, TAOK1, MXD4, KLHDC2, ZNF695, SEC61B, MTLN, ERCC4, ZSCAN16, TRAPPC8, DNM1, BTN2A1, NUP153, DTWD2, SAFB, WDR36, RHBG, UST, CCDC33, PYCR3,
KMT2D, MED29, NNMT, DNAJB8, ENDOG, IFT70A, IQCN, SOBP, NPAT, MRPS24, AGO3, COL4A2, SMARCA2, TAF13, ILRUN, PDHA1, PSMA4, MRPS27, RBM7, ETS2, USP19, CELSR1, CPSF4, ATP5MC3, SVIP,
SMIM20, SPINDOC, RHPN2, PNMA1, ELMOD3, NSRP1, SH2B1, MORN4, RTL5, TM7SF2, DDX10, CLEC3A, WDR59, SYNCRIP, PIN1, FNDC3B, HMBOX1, NIM1K, CLDN16, ZFHX3, RASSF7, PPP2R3B, MCTS1, NOP16, PITPNM1,
HEG1, CGB7, VRTN, MRNIP, FADS2, PSPH, C5AR1, SRRM2, TTYH3, PDK3, PICALM, CFAP418, PDK1, CAMK2A, PHF2, PLS1, ITPRID1, HECTD4, PSMC4, ELOVL5, RHEB, AKAP8L, UQCRQ, EIF5A2, HNRNPD,
DRC8, RPS3, HYAL3, RAP1GAP, BICRAL, KIF14, CFAP161, TMEM256, TRMT1L, CCL18, TAF1B, SAP30BP, RTP5, PRRG4, POLK, RPL14, DUSP6, FOXN3, NR2C2, EBF2, TEP1, FBRS, C11orf52, SSMEM1, LRRC8D,
PNMA6F, USP9X, C8orf48, SLC7A6, ARL16, HK1, IREB2, GLA, SLC48A1, DFFB, EGR3, RNF20, ZNF251, C2CD2L, LCA5, HMGN1, FNIP2, PIK3C2A, TMED7, PMPCB, DNAAF1, PMFBP1, SHD, RNF217, PMS2,
TRRAP, FTL, TSHR, KHSRP, C1orf122, PAAT, NFE2L2, DYDC2, SRD5A3, WDR45, BTF3L4, KIF20B, SKIDA1, FIZ1, LASP1, SYNGR4, HSD17B12, SEC16A, ANXA11, RPS27L, TUFT1, CLTCL1, TMOD3, SIPA1L3, PLPP5,
KLHL32, MUC12, EMC4, SLC38A5, CCNI, RPL13, TSPAN17, ARHGAP10, HINFP, POC1B-GALNT4, OCEL1, PALLD, KIF18A, SSRP1, HPS3, IFT56, METTL2A, ING1, BCAT2, SPAG16, NDUFB9, E2F3, MAP4, SLMAP, IARS1,
VPS13C, HSPA1B, ADI1, RRM2, DPH5, E2F6, ZNF454, GPKOW, STX3, NET1, CD58, ULBP2, MTHFSD, KCNC3, CCDC183, SH3TC1, BCDIN3D, HOMER1, ELAC2, SCCPDH, PHLDA1, ZNF749, EMC3, ZBTB47, TBC1D23,
ACY1, DHX37, PAF1, ALDH1L1, MED22, DNAJA3, ANLN, PTMS, NAP1L6P, ATPAF2, KAT7, MTTP, LRRC20, PFKFB2, IMPA1, MRPS35, XPO1, MPIG6B, CDC73, C10orf53, LGALS3BP, CETN2, GPR19, SNRNP35, SLC25A3,
RAPGEF2, PLPPR3, DYRK2, LYVE1, SLC27A2, NECAB2, GAPVD1, NELFA, CENPS-CORT, CDK5R1, PODNL1, FBXW11, SREBF2, CAPZB, TAB1, DACT3, PLTP, INTS8, DPY30, MAPK8IP3, TCN2, ATXN7L3, CDK15, PTHLH, EML1,
SORBS2, EXTL2, C1QL4, SARNP, AGTRAP, HAPLN4, BAZ1A, FAM47A, RPL5, CCDC184, CKAP2, PPM1H, CFAP47, MUTYH, PPFIA2, C1QBP, RRM2B, FERMT1, HAPSTR1, SIRAL2, CARHSP1, OCLN, RAB8A, CD83, SLC50A1,
ACTR3, CENPP, DDX23, LYPD6, ZNF624, ARHGAP1, SH2D5, TMEM253, EGLN2, SERPINF1, PPP1R18, TSPAN3, LMBR1L, CCT7, COL16A1, REEP1, EIF4A3, EPHX2, TUBB4B, KIAA2013, HNRNPK, CCDC28A-AS1, CIMIP1, GRM1, TRUB2,
PCM1, ZBTB3, RSPH1, PURA, ATP6V1H, TEN1, F8, EIF4G1, HIKESHI, ZC3HC1, DNAJC19, PRSS54, MRPS23, SLC38A12, DUSP1, PGBD3, CROT, SLTM, TBC1D22A, TPST1, NUP88, HELB, IDS, THAP12, KIN,
CENPF, UBC, P2RX6, PPP1R3E, YARS2, MT1X, LRIG2, CAMK1G, GALNT4, TGM1, GALT, PARPBP, HNRNPH3, ZFYVE28, EIF2AK1, MPC2, CDK2AP2, CFLAR, HSP90AA1, GRN, FAM227B, LCNL1, PSMB1, SNX25, MIB2,
CDK2, COX6A1, UBR4, PFKFB4, TOB2, SPRED2, AKR1A1, RPL37, CHST12, C19orf81, NCOR2, XTBD1, TMEM39A, TTBK1, RNASEH2C, ANKRD50, TAPBP, AP3B1, C6orf52, ACYP1, FBXO8, PLAG1, STX16-NPEPL1, AMZ1, COBL,
ZBTB9, HEMK2, PEX11B, ANKRD42, SMIM22, TRAK1, MAPDA, ABRAXAS2, AKR7A2, TMEM231, EGLN3, VEGFB, SLC25A36, UBAP2L, TMEM87B, PDXP, ORMDL2, TSC1, TP53, AARSD1, FNDC9, EIF4H, TRDMT1, KLHL27, IFI27L1,
USP37, C2CD5, ASTE1, RPS6, SUPT4H1, CD59, MSMP, AFAP1, EIF3I, CEP97, DNAH9, EFEMP2, BTBD17, MCOLN1, ZNF574, ZNRD2, ZNF117, EIF2B5, PCBP4, ADGRE2, TRIM68, GNAI2, NOC2L, SNAPIN, MTBP,
RPS6KA3, ANTXR2, RNF19A, ZNF331, METAP2, DDX3X, IGF1R, UQCRH, MRPL16, AUNIP, TMEM167B, LCP2, CRK, CFAP184, MPHOSPH9, ATP5F1C, CDC42, KIAA2012, FAM219B, FAM167A, MTMR11, ARID4A, CIB2, UQCC6, SLC25A10,
NME4, HSP90B1, TTLL1, NUDT16, PRDX5, NARS2, PXN, ABCB4, KNL1, DENND4C, NMI, SRSF6, PGA5, SLC26A6, RAD21, MVB12A, NR4A2, DYRK4, THEM6, HSF1, AP1S2, IRF2BP1, AAK1, SGK1, ITPA,
R3HCC1L, LRG1, ALAS1, ACACA, DUSP3, GALNT11, CANX, LRP11, KCTD5, SLC35B1, TPRA1, NME1, NUP42, TRPT1, TNFSF12, ZER1, G3BP1, FAM13A, WDR7, ENKUR, ANGEL1, LIPA, CEP20, RIOK2, SCAI,
ACAD11, MCM8, CFDP1, DDX55, PNISR, SEL1L, ABHD10, SPCS1, GCSH, FAM3A, HM13, HDAC6, TESK2, PIK3AP1, ZNF322, TMEM67, ZC3H11A, KLF4, BSG, IRAK1BP1, RASGEF1B, SIGIRR, KDM7A, NAA50, CFAP58,
PRR36, GBE1, TIMM23B, TVP23B, HOXD3, C3, INTS2, SPR, PISD, DDRGK1, MORN2, TCHP, BMF, ANKRD16, LYSMD1, NFIA, KIF1B, GFPT2, PIGT, PDZK1IP1, MZF1, CLDN7, TMEM108, ZNF546, THNSL1,
AHCY, CYCS, VWA7, CHIC2, FAM181A, ARFGAP1, ZNF490, JAGN1, MAGI3, FDX2, PPAT, RBBP4, KCNE1, KIAA1586, ICA1L, UBA5, SDCBP, METTL21A, SPAG17, ZNF18, VPS35, ADGRA1, COX19, SLC30A7, SMU1,
POLR3H, CPNE1, HPS1, DIXDC1, SIX1, PRPF8, RABGAP1L, TJP3, SNX4, TXLNG, NAA80, DBP, FANCC, ZNF721, DMC1, WFS1, SCNN1A, OSR2, CWC22, KMT2A, MFAP1, PCBD1, C6orf62, BBOX1, RPAP2,
ITPR3, SACK1H, LLGL1, ZNF764, STAP2, SLC17A8, MYSM1, CEP83, HIGD2B, SSUH2, FAM86C1P, PRKCQ, BNIP2, TMEM186, CISD2, PINLYP, AKAP1, HAT1, BAD, ANKFY1, NUDT9, IL6R, LOC112694756, SNX14, GABRG1,
ATG12, PURB, DLX2, ATP5MC1, CDA, KLHDC9, OAZ2, TRIM41, ZFYVE19, ERAP1, ANAPC11, LAMA4, CDR2L, MYL5, CREBZF, SUGT1, CEP120, IFT70B, TAF9, SLC22A23, ARID2, RNF216, LPIN2, CHRNA1, BTBD19,
INPP5A, ANXA2, WIZ, TDRD9, MED26, TMPRSS2, ZNF407, IL18, MGMT, ZDHHC1, NSUN4, MLLT10, PTRH1, NDC80, CTSL, UBE4B, GPC2, TTYH1, PNPLA8, RAD54B, PIH1D1, RETSAT, LARGE2, ST3GAL1, FBXO33,
WDR4, WDR97, PHLDB3, APMAP, PHYKPL, OTUD6B, VIPAS39, DUSP19, SNRPA1, EIF4EBP3, CHD7, CCDC125, NELFCD, ZNF302, RPL8, NMRK1, EFCAB7, ERLIN1, IMMT, CDH26, TMEM209, CALR3, ACAP2, UROD, FHIP1A,
NDUFV2, GTF2H2C, KRTAP29-1, MARCHF3, OS9, SNAP47, SQLE, ATF7IP2, ACAD8, HSF4, RRN3, MLC1, RSPH9, HLA-DOB, MTERF3, POU2F2, TCF3, LPCAT1, LARP4, NDRG1, TM9SF1, TMEM105, VWA3B, PSMD1, CYFIP1,
KCMF1, REV3L, CABCOCO1, ANP32A, MED12, MICU2, CDCA4, LRRC8E, CLASRP, TTLL7, RASGEF1C, JUP, WWC1, SORD, SEZ6, KCNC4, TARBP2, GEMIN4, BPHL, AOC1, BAZ1B, WDSUB1, BCO2, ARL14EPL, EIF2B3,
UGGT2, AOPEP, SRRM3, DHTKD1, SMAD1, MRPL35, IFIH1, EXOSC4, ANKRD45, SKIL, SLC25A45, KICS2, OMP, TRIM5, FAAP24, PNPO, INTS6L, PSENEN, PHC1, ST3GAL2, ZNF84, PPP2R5E, DNAJB4, DYNLL1, ZBTB11,
DNAH10, CCDC180, EAF2, POLR3D, ERCC6L, ANAPC1, CLDN6, NAA35, CCZ1, LRRC57, ODAD1, MTCH1, PRDM11, POLG2, ECD, IFRD2, MYL12A, OSTF1, FOXA2, CIMAP1B, ZBTB22, SUV39H2, HADH, TARS2, ANKLE2,
RPS26, MYO19, ZNF213, CLDN12, ZFP36L2, GDPGP1, FILIP1L, TMEM185A, IPO8, RGMB, SLC39A6, AKNA, DDX60L, ASDURF, SMG6, TSTD1, DYNLT3, HNRNPA1, CAPNS1, CCDC121, NCAPG2, JMJD6, HMG20B, SMAGP, ERCC1,
PTEN, BICDL1, RTCB, GTSF1, BSCL2, CCDC160, BMI1, BNIP3L, IQGAP2, PLXDC2, C5orf15, ATIC, ZIM2, IRF2, ADGRF3, S100A4, LAGE3, RMND5A, ZBBX, PSMB5, CYP27A1, CPEB3, EXOG, PNO1, RPS5,
MARVELD2, AZI2, BBS9, SH3BGR, PFDN5, GPRC5C, ZNF320, TNK1, ZNF625-ZNF20, CENPE, EPHB1, GINS1, SBF1, DECR1, SAXO4, TIMM22, HSPA5, CCDC163, ARL14, PPP1R37, ERI2, UBXN4, AUP1, ZPR1, AP2S1,
AMMECR1, C11orf65, PFDN6, ZSCAN23, RARA, DDX27, CBY1, PIM1, CMC4, RELA, AVL9, TAF1, SRP68, ENTPD4, BCL2L11, USP40, TAS1R1, QARS1, PGAP4, BRIP1, TESK1, RBKS, METRN, SAPCD2, MTMR9,
MYH10, PLD3, VWA5B1, TUFM, NSA2, NUCB2, MDN1, ZNF79, GRPEL2, DAZAP2, HGS, NTPCR, DTNA, TRA2A, C12orf43, ITGB1, PSMG4, CEBPZ, PPP2R5A, SRSF3, IFT122, TTLL12, RABL6, TRAPPC13, INTS1,
AEN, C2CD3, BCL2L2, HDAC1, SOS1, NOA1, SMPDL3B, ZNF250, TELO2, ZC3H7A, PCGF2, TMED8, GNAI3, MIMS1, SRSF1, MAP3K11, PARP3, ANKMY2, HSPBP1, TOP1, DSN1, RNGTT, PBX2, PRRT1, DDX18,
SPATA6, FAM220A, GUK1, FSD1L, TP53RK, PACRG, RPS15, HEATR6, OAS1, SCRN3, CLSTN3, NEDD1, BORCS7, PKD1L2, CBLN2, MINK1, FAM81A, AP2A2, GAS2L3, ASH1L, STMP1, ZFC3H1, RUVBL2, MYO15A, NCSTN
